Organism: Homo sapiens
Source: Enrichr library Rummagene signatures
Set type: gene sets mined from supplementary tables of open-access papers
Resource: https://rummagene.com/

Labelled down (1811):
A2M, AAGAB, AAMDC, AAR2, AARS1, ABCC3, ABCE1, ABCF1, ABCF3, ABL1, ACAD10, ACADVL, ACAT1, ACAT2, ACIN1, ACKR3, ACLY, ACO1, ACOT9, ACOX3, ACP1, ACP5, ACTB, ACTL6B, ACTN2,
ACTN4, ACTR3, ACVRL1, ADAM8, ADAMTSL2, ADAP2, ADARB2, ADCY3, ADGRE2, ADGRE5, ADGRG1, ADH1A, ADH1B, ADH1C, ADH5, ADI1, ADM, ADTRP, AFG3L2, AHNAK, AIDA, AIMP2, AK2, AK4, AK4P3,
AKAP5, AKAP6, AKAP9, AKR1A1, AKR1C1, AKR1C2, AKR1C3, AKR1C4, AKR7A2, AKR7A3, AKR7L, ALAS1, ALDH1A1, ALDH3A1, ALDH6A1, ALDH7A1, ALDOA, ALG5, ALOX15B, ALPK1, AMD1, AMMECR1, AMT, ANAPC13, ANAPC5,
ANG, ANGPTL2, ANK3, ANKFY1, ANKHD1, ANKHD1-EIF4EBP3, ANKMY1, ANKRA2, ANKZF1, ANO3, ANP32B, ANXA1, ANXA2, ANXA2P2, ANXA3, ANXA4, ANXA7, AOC2, AP1M2, AP3B2, AP3D1, AP4M1, AP5Z1, APBB1IP, APEX1,
APLNR, APOBR, APOOL, APPBP2, APPL1, AQP4, AQP7, AQP7B, AQP7P3, ARF5, ARFGAP3, ARFIP1, ARFIP2, ARG2, ARHGAP1, ARHGAP25, ARHGAP33, ARHGEF11, ARHGEF2, ARHGEF3, ARHGEF4, ARHGEF5, ARHGEF9, ARL4C, ARL6IP4,
ARMC7, ARMC8, ARMCX6, ARMH3, ARNT2, ARPP19, ART3, ASAH1, ASAP3, ASB13, ASB6, ASB8, ASCC1, ASCC3, ASF1A, ASF1B, ASIC2, ASIC3, ASL, ASPM, ASS1, ATF1, ATF5, ATF6, ATG12,
ATMIN, ATOX1, ATP11B, ATP1B1, ATP2B3, ATP5F1A, ATP5F1D, ATP5F1E, ATP5F1EP2, ATP5MC1, ATP6V0B, ATP6V0D1, ATP6V1D, ATP8B4, ATRN, ATRX, ATXN10, AUNIP, AURKA, AXL, AZI2, B4GALT4, B4GALT6, B4GAT1, BACE2,
BAD, BAG3, BAG4, BANF1, BAX, BBLN, BBOF1, BCL7B, BCS1L, BECN1, BEND5, BEST1, BET1L, BEX3, BFSP1, BHLHE41, BID, BIRC5, BLCAP, BLMH, BLNK, BLTP2, BLVRA, BLZF1, BMP2K,
BMP7, BNC1, BNIP3, BNIP3L, BOP1, BORCS6, BPHL, BRCA2, BRD1, BRSK2, BST1, BTG2, BUB1, BUB1B, BUD23, BUD31, C1QB, C1R, C2CD5, CA6, CA9, CABP1, CACNA2D2, CACNB3, CACYBP,
CAD, CADM3, CALCOCO1, CALU, CAMSAP2, CANT1, CAPN1, CAPNS1, CARD9, CASC3, CASP7, CASP8, CASP9, CASQ1, CAST, CBFB, CBR1, CCDC121, CCDC134, CCDC186, CCDC85B, CCDC86, CCDC92, CCHCR1, CCK,
CCL2, CCN1, CCNA2, CCNB1, CCNB2, CCNC, CCND1, CCND3, CCNF, CCP110, CCR5, CCT3, CCT5, CCT6B, CD2, CD320, CD44, CD83, CD86, CD8A, CD9, CD93, CD99, CDC123, CDC20,
CDC25A, CDC25B, CDC42, CDC42EP2, CDC42SE1, CDC6, CDCA3, CDCA4, CDCA8, CDH13, CDHR1, CDIP1, CDIPT, CDK1, CDK18, CDK20, CDK3, CDK4, CDK6, CDK7, CDKN1B, CDKN3, CDR2, CDS2, CDT1,
CDV3, CEBPB, CELF2, CEMIP2, CENPC, CENPF, CENPO, CEP350, CEP68, CEP76, CERK, CETN3, CHAC1, CHAF1B, CHD5, CHEK2, CHERP, CHIC2, CHKB, CHM, CHMP6, CHP2, CHPF, CHST2, CIAPIN1,
CINP, CIRBP, CKAP4, CKAP5, CKS1B, CKS2, CLCA4, CLCN7, CLIC1, CLIC4, CLIP4, CLMN, CLPP, CLSTN1, CLTB, CLTC, CMC2, CMPK1, CNDP2, CNKSR1, CNTLN, COASY, COG2, COG4, COL4A6,
COL5A2, COL5A3, COMP, COPB1, COPB2, COPZ1, COQ10B, COQ3, COTL1, COX16, COX4I1, COX5B, COX6C, COX7B, COX8A, COXFA4L2, CPLANE1, CPM, CPNE3, CRHR1, CRK, CRKL, CRTAP, CRYZ, CSDE1,
CSK, CSNK2A2, CSRP1, CTBP1, CTBS, CTC1, CTNNBIP1, CTNND1, CTNS, CTSD, CTSF, CTSL, CTSV, CUEDC1, CUL2, CUL9, CUTC, CXCL10, CXXC1, CYB5R1, CYBB, CYCS, CYLD, CYP2C18, CYP2C19,
CYP2C9, CYP2R1, CYTH1, DAAM2, DAG1, DAPK3, DAPP1, DARS1, DBNDD1, DCAF6, DCK, DCTD, DDAH1, DDB2, DDIT4, DDO, DDX19A, DDX24, DDX31, DDX39A, DDX42, DECR1, DEGS1, DEK, DENND1B,
DENND3, DENND6B, DENR, DERA, DFFA, DGCR8, DGKG, DHCR24, DHODH, DHRS3, DHRS7, DHX15, DHX34, DICER1, DIPK1A, DKK3, DLD, DLGAP1, DLGAP5, DLX5, DMAC2, DMXL2, DNAI4, DNAJA2, DNAJA3,
DNAJB1, DNAJB2, DNAJB4, DNAJB5, DNAJB9, DNAJC13, DNAJC16, DNAJC17, DNAJC4, DNAJC9, DNM1L, DNMT1, DOCK9, DOP1B, DPEP2, DPF2, DPH2, DPYSL2, DRAP1, DRC11, DSC2, DTX2, DTYMK, DUSP14, DUSP3,
DUSP4, DUT, E4F1, EAPP, EBNA1BP2, EBP, ECD, ECE1, ECH1, ECHS1, ECPAS, EDEM1, EDN1, EEF1D, EEF1E1, EFCAB14, EFHD1, EFNB3, EGFL6, EIF2B2, EIF3K, EIF4A1, EIF4EBP1, EIF5, EIF5A,
EIF5AL1, ELAVL1, ELOVL6, ELP1, EMC2, EML1, EML2, EMP1, ENDOG, ENO1, ENOPH1, ENTREP2, EOGT, EPB41L2, EPB41L5, EPRS1, ERBIN, ERF, ERG28, ERH, ERN1, ERO1A, ERO1B, ERP29, ESD,
ESRRA, ETF1, ETFB, ETFDH, EXOSC2, EXPH5, EXT1, EYA2, EYA3, EZH2, F2RL1, F3, FAAP100, FABP5, FABP5P3, FAM120A, FAM149B1, FAM20B, FAM216A, FAM8A1, FANCG, FASN, FASTK, FBLN2, FBXO2,
FBXO21, FBXO38, FBXO42, FBXO7, FEN1, FEZ2, FGF1, FHL2, FILIP1L, FIS1, FKBP1A, FKBP1C, FKBP4, FLNC, FLOT2, FLT1, FLT4, FMO1, FMO2, FN1, FOLR2, FOLR3, FOSL1, FOXC2, FOXD2,
FOXF2, FOXG1, FOXJ3, FOXK2, FOXO4, FPGS, FPR2, FPR3, FRAT1, FSTL1, FTL, FURIN, FUT1, FXYD7, FZD1, FZD6, FZR1, G3BP1, G6PD, GAA, GAB2, GAB4, GABARAPL1, GABARAPL3, GABBR2,
GABPB1, GABRG3, GADD45GIP1, GAL3ST1, GAL3ST4, GALE, GALK1, GALNT14, GALNT2, GALNT7, GAR1, GAS6, GBP1, GBP2, GBP3, GBX2, GCKR, GCLM, GDF15, GEMIN2, GET1, GFPT2, GFRA2, GFUS, GIN1,
GINS2, GIT2, GJA1, GLOD4, GLRX, GMFG, GMPR2, GNAI2, GNAS, GNB5, GNL2, GNPDA1, GNRH1, GOLGA1, GOLT1B, GPAA1, GPATCH2L, GPI, GPR132, GPR157, GPRC5B, GRB7, GRHPR, GRIK4, GRIN2C,
GRK5, GRN, GRPEL1, GRWD1, GSS, GSTM3, GSTO1, GTF2A2, GTF2E2, GTF2H4, GTF2H5, GTF3A, GTF3C5, GTPBP3, GTPBP8, H2AZ1, H2BC11, H2BC13, H2BC5, HACD3, HADH, HADHA, HAPLN1, HAPLN2, HAT1,
HAUS5, HBP1, HDAC1, HDAC2, HDAC9, HECA, HELLS, HIC1, HIKESHI, HIVEP2, HK1, HLA-DQB1, HLA-DQB2, HLX, HMG20B, HMGB1, HMGCR, HMGCS1, HMOX1, HNRNPL, HOXB2, HOXC13, HP1BP3, HPSE, HSD11B2,
HSD17B10, HSD17B12, HSD17B6, HSD17B7, HSD17B8, HSP90AA1, HSP90AA4P, HSPA14, HSPA1A, HSPA4, HSPA8, HSPB1, HSPBP1, HSPD1, HSPH1, HTATSF1, HYAL3, IARS1, IARS2, ICAM1, ICE2, ICMT, ICOSLG, IDH1, IER3,
IFIT1, IFIT1B, IFNAR1, IFRD2, IFT27, IFT81, IGF1R, IGF2BP2, IGF2R, IGFBP3, IGFBP5, IGSF6, IKBKG, IL10RA, IL11RA, IL1R1, IL23A, IL2RA, IL36RN, ILK, ILRUN, INF2, INPP1, INPP5K, INSIG1,
INTS13, IPO13, ITGA6, ITGA9, ITGAE, ITGB1, ITGB1BP1, ITGB2, ITGB5, ITPKC, ITPR1, ITSN2, JADE2, JCAD, JMJD6, JPT1, JUN, KANSL2, KAT2A, KATNA1, KCND1, KCND2, KCNJ2, KCNJ3, KCNJ6,
KCNK10, KCNMB2, KCTD13, KDELR2, KDM1A, KDM2A, KDM3A, KDM4A, KDM5B, KDM7A, KDM8, KEAP1, KHDC4, KHK, KHSRP, KIF11, KIF14, KIF15, KIF18B, KIF20A, KIF20B, KIF21B, KIF2C, KIF4A, KIF4B,
KLF11, KLHDC2, KLHL12, KLHL18, KLHL23, KLHL24, KLHL4, KLK1, KRT10, KRT2, KRT8, KTN1, KXD1, L3MBTL1, LAIR1, LAIR2, LAMB1, LAMP3, LANCL1, LAP3, LARGE1, LARP4, LARP7, LBP, LBR,
LCK, LDHB, LDOC1, LEF1, LEMD3, LGALS1, LGALS4, LGALS9, LGALS9B, LGALS9C, LHCGR, LIG1, LIN37, LIN7C, LINC02210-CRHR1, LIPA, LLGL2, LMNB1, LMO7, LPGAT1, LRIG2, LRP10, LRPAP1, LRRC41, LRRC59,
LRRC8B, LRRN2, LRRN3, LSM1, LSM3, LSM4, LSM5, LSM6, LTA4H, LTB4R, LTBP1, LUM, LY6G6C, LYPLA1, LYRM1, LZTR1, MACF1, MACO1, MAD2L1, MADCAM1, MAGOHB, MAGT1, MAN2B1, MAOB, MAP1LC3B,
MAP1LC3B2, MAP2, MAP2K6, MAP3K2, MAP3K4, MAP4K2, MAPK1IP1L, MAPK8IP3, MAPKAPK2, MAPRE2, MAST2, MAU2, MBOAT7, MBTPS1, MCAT, MCFD2, MCMBP, MCTS1, MCUR1, MDH2, MED28, MED6, MED9, MELK, MEST,
METTL9, MGAT4A, MGMT, MICALL1, MIER2, MIF, MILR1, MINDY1, MIPEP, MIS18A, MKI67, MKNK1, MLEC, MLLT10, MMP12, MMP15, MMP24, MNAT1, MOAP1, MOB1A, MOSPD1, MPI, MPZL1, MR1, MRAS,
MRM2, MRPL12, MRPL13, MRPL16, MRPL19, MRPL22, MRPL24, MRPL35, MRPL58, MRPS11, MRPS16, MRPS22, MRPS7, MRTO4, MSH6, MSMO1, MSN, MSR1, MSRB1, MT1X, MT2A, MTDH, MTERF3, MTHFD1, MTHFD2,
MTIF2, MTM1, MTMR6, MTOR, MTPAP, MXD4, MYBBP1A, MYBL1, MYBPH, MYCBP, MYF5, MYH9, MYO15B, MYO16, MYOC, MYOM2, N4BP1, NAA11, NACAD, NALF2, NAP1L1, NASP, NAV2, NAXD, NCAPG,
NCAPG2, NCAPH, NCBP3, NCK2, NCOA2, NCOA3, NCOR2, NCR3, NCS1, NDC80, NDFIP1, NDUFA3, NDUFA6, NDUFAB1, NDUFAF3, NDUFB7, NDUFC1, NDUFS3, NEK11, NEK9, NENF, NET1, NFATC4, NFIC, NFKBIL1,
NHERF2, NHP2, NID1, NIF3L1, NIPSNAP1, NIT1, NLGN1, NLGN3, NLRP1, NME4, NME5, NMI, NMT1, NNT, NOLC1, NOP56, NOSIP, NOTCH4, NOX4, NPC1, NPDC1, NPEPL1, NPM1, NPM3, NPRL2,
NR2F6, NRDC, NRDE2, NRIP1, NRSN2, NSA2, NT5C, NUBP1, NUCB2, NUDCD3, NUP155, NUP37, NUP54, NUP62, NUP85, NUP88, NUP93, NVL, NXF3, NXPH4, NXT1, OAS1, OASL, OGN, OIP5,
OLFML3, OR12D1, OR12D2, ORAI2, ORC1, ORC2, ORMDL2, OSBPL10, OSGIN1, OVOL1, OXA1L, OXSR1, P2RY10, P4HA2, P4HB, PACRG, PAFAH1B1, PAFAH1B3, PAICS, PAK4, PAPSS2, PARD6A, PARP1, PARP11, PARP16,
PARP2, PARP6, PCBD1, PCBP2, PCDH7, PCIF1, PCK2, PCLAF, PCMT1, PCNA, PCNT, PCNX1, PCSK2, PCYT1A, PDE6B, PDE8B, PDGFA, PDGFRL, PDHX, PDIA4, PDIA5, PDK2, PDPR, PDSS1, PDXK,
PDZD2, PDZD7, PEBP1, PEG10, PEPD, PEX3, PFDN1, PFKFB2, PFKL, PFN1, PGAM1, PGAM4, PGAP1, PGAP2, PGGHG, PGM1, PGM3, PGRMC1, PHB1, PHC1, PHC2, PHF2, PHF20L1, PHGDH, PHKB,
PHKG1, PI4K2A, PICK1, PIGG, PIGK, PIK3C2B, PIKFYVE, PILRB, PIN1, PIP4K2B, PKD1, PKP2, PLA2G4A, PLAT, PLCB2, PLEK, PLEKHA5, PLEKHB2, PLEKHG3, PLEKHM1, PLIN1, PLK1, PLK3, PLOD3, PLS1,
PLSCR1, PLXNB2, PMEPA1, PMM2, PNKP, PNP, POFUT1, POGZ, POLA2, POLD4, POLE2, POLR1C, POLR2G, POLR2I, POLR2K, POLR2L, POLR3B, PON3, POP4, PPA2, PPARA, PPAT, PPFIA2, PPIC, PPID,
PPP1R12A, PPP1R2, PPP1R2B, PPP1R2P1, PPP2CA, PPP2R5A, PPP2R5E, PPP3CB, PRAF2, PRC1, PRDM10, PRDM2, PRIM1, PRKAA2, PRKAG1, PRKD2, PRKG1, PRLR, PRP4K, PRPF4, PRPH2, PRPSAP2, PRRC2C, PRSS23, PRUNE2,
PSD, PSIP1, PSMA6, PSMA7, PSMB10, PSMB8, PSMD10, PSMD13, PSMD4, PSMD9, PSME1, PSME3, PSMG1, PSRC1, PTBP1, PTCH2, PTK2, PTMS, PTPN1, PTPN12, PTPN9, PTPRF, PTPRK, PTTG1, PTTG2,
PTTG3P, PUF60, PUS7L, PWP1, PXDN, PXMP2, PYCARD, PYCR1, PYGL, RAB11FIP2, RAB11FIP5, RAB27B, RAB32, RAB33A, RAB35, RAB36, RABAC1, RACGAP1, RAD1, RAD51C, RAD51D, RAD9A, RAE1, RAI14, RALBP1,
RALY, RALYL, RAMP1, RAN, RANBP10, RANBP3, RAP1A, RAPSN, RARA, RARG, RB1, RBBP4, RBM14, RBM14-RBM4, RBM15B, RBM34, RBM39, RBM4, RBMX, RBPMS, RCBTB2, REEP5, RERGL, REXO2, RFX3,
RGCC, RHBDF1, RHEB, RHOA, RHOT1, RIOX2, RMND5B, RNASE1, RNASEH2A, RND3, RNF10, RNF114, RNF125, RNF13, RNF141, RNF167, RNF2, RNF43, RNF44, RNF8, RNH1, RNMT, RNPEP, RNPEPL1, RNPS1,
ROBO1, RORC, RPA1, RPAP2, RPIA, RPL19, RPL34, RPL35A, RPL36, RPL38, RPL5, RPN1, RPP30, RPP38, RPP40, RPS13, RPS2, RPS27L, RPS4X, RPS6, RPS6KA1, RPS6KA3, RPS6KA6, RPSA, RPSA2,
RRAGA, RREB1, RRM1, RRP1B, RSF1, RSL24D1, RSRC1, RSRP1, RTN2, RTP4, RUNX1T1, RUVBL1, RXYLT1, RYR1, S100A13, S100A6, SACK1E, SACM1L, SALL2, SAP18, SAP30, SART1, SCAMP2, SCAMP4, SCAND1,
SCARB1, SCCPDH, SCD, SCGN, SCLY, SCN1B, SCN3A, SCN4A, SCRIB, SCRN1, SDC1, SDHB, SEC14L1, SEC23IP, SEC31B, SEH1L, SENP6, SENP7, SERBP1, SERPINB13, SERPINB3, SERPINB4, SERPINB8, SEZ6L2, SF3B5,
SFPQ, SGPL1, SGSM2, SH3GL1, SH3YL1, SHB, SHLD2, SHMT2, SIAH1, SIN3B, SIRT4, SIRT5, SKAP2, SKIC8, SKP2, SLA, SLC12A6, SLC12A9, SLC14A2, SLC15A3, SLC16A6, SLC24A3, SLC25A12, SLC25A13, SLC25A28,
SLC25A3, SLC28A3, SLC2A6, SLC31A2, SLC35A1, SLC35B1, SLC35F2, SLC37A1, SLC38A1, SLC39A14, SLC43A1, SLC4A3, SLC52A1, SLC52A2, SLC5A6, SLC6A8, SLC75A1, SLC7A1, SLC7A8, SLC8A1, SLIRP, SLITRK2, SLPI, SMARCC1, SMARCD2,
SMC2, SMC4, SMG1, SMG7, SMIM7, SMNDC1, SMPDL3B, SMU1, SMUG1, SMYD5, SNAI2, SNAPC1, SNAPC3, SNCB, SNCG, SNED1, SNRNP40, SNRPB, SNRPC, SNRPE, SNRPN, SNURF, SNX11, SNX13, SNX6,
SNX7, SOCS2, SORBS3, SOX4, SP3, SP4, SPAG7, SPART, SPATA20, SPATA2L, SPATA7, SPDL1, SPIDR, SPON2, SPOP, SPOUT1, SPR, SPRED2, SPRY1, SPRY2, SPRYD7, SPSB3, SPTB, SQSTM1, SRGAP3,
SRPRB, SRRM1, SS18L2, SSPN, SSR1, SSX1, SSX2, SSX2B, SSX2IP, SSX3, SSX4, SSX4B, SSX5, SSX6P, SSX7, SSX8P, SSX9P, ST13, ST13P4, ST13P5, ST18, ST3GAL2, ST3GAL4, ST8SIA5, STAM2,
STAMBP, STK10, STK25, STK39, STK4, STMN1, STUB1, STX16, STX4, STX6, STXBP1, STXBP5L, SUCLG2, SUOX, SUPT4H1, SUPT7L, SUPV3L1, SUV39H1, SUZ12, SWAP70, SYNPO, SYPL1, SYT13, TACC1, TACC3,
TAF1A, TAF1C, TAF9B, TAGLN, TAL1, TATDN2, TBC1D16, TBC1D22A, TBKBP1, TBL1X, TBL1Y, TBP, TBPL1, TBX6, TCEA2, TCERG1, TCF12, TCF4, TCL1A, TCP1, TDP1, TENM3, TENT4A, TEP1, TERF2IP,
TESK1, TET3, TEX10, TFAP2A, TFB1M, TFDP1, TFDP3, TFIP11, TGFB3, TGFBI, TGFBR2, TGIF2, TGS1, THEM6, THEMIS2, THRA, THSD7A, THYN1, TIGAR, TIMELESS, TIMM9, TIPARP, TIPIN, TKT, TLCD3A,
TLE1, TLK2, TLL2, TM7SF2, TM9SF2, TM9SF3, TMBIM1, TMBIM6, TMCO1, TMED10, TMED3, TMEM106C, TMEM109, TMEM11, TMEM115, TMEM123, TMEM140, TMEM158, TMEM161A, TMEM177, TMEM243, TMEM50A, TMEM53, TMEM59L, TMEM8B,
TMEM97, TMX1, TNFRSF10A, TNFRSF10B, TNFRSF10C, TNFRSF10D, TNFRSF21, TNFSF10, TNFSF12, TNFSF12-TNFSF13, TNFSF15, TNFSF8, TNIP1, TNIP2, TNKS, TNS3, TOM1, TOMM34, TOMM70, TOP2A, TOP2B, TOR1A, TOR4A, TP53, TP53BP2,
TP63, TPBG, TPD52L2, TPI1, TPM1, TPMT, TPO, TPX2, TRAK2, TRAPPC13, TRAPPC3, TRAPPC6A, TRAPPC9, TRDMT1, TREX2, TRIAP1, TRIB1, TRIB3, TRIM2, TRIM23, TRIM28, TRIM33, TRIM36, TRIM46, TRIM52,
TRIM62, TRIP10, TRIP13, TRIP4, TRMT112, TRO, TROAP, TRPC6, TSC22D3, TSEN2, TSPAN3, TSPAN31, TSPAN4, TSPAN9, TSR1, TST, TTC1, TTC19, TTC33, TTLL1, TTPAL, TUBA1A, TUBB4A, TUBB4B, TUBB6,
TUBD1, TUBG1, TUBG2, TUBGCP5, TUFM, TULP3, TUT4, TWF2, TXK, TXLNA, TXNL4A, TXNRD1, TYMS, U2SURP, UAP1, UBE2A, UBE2C, UBE2L6, UBE2S, UBE3C, UBE4B, UBL4A, UBN1, UBXN6, UCHL3,
UCHL5, UCN, UFM1, UFSP2, UGGT2, UIMC1, ULK2, UNC119B, UPF3A, UQCR10, UQCRC1, UQCRFS1, UQCRFS1P1, URB1, USP14, USP2, USP22, USP7, UTRN, VAMP1, VAPB, VAT1, VCP, VDAC1, VEGFA,
VGLL4, VKORC1, VNN1, VPS28, VPS41, VRK1, WARS1, WASF1, WASHC4, WASHC5, WDR19, WDR4, WDR62, WDR70, WDR82, WDTC1, WFDC1, WHRN, WIPI1, WWTR1, XBP1, XCL1, XCL2, XDH, XPO1,
XPOT, YEATS2, YIPF3, YKT6, YME1L1, YOD1, YWHAQ, ZBTB7B, ZC2HC1A, ZC3H13, ZC3H14, ZC3H3, ZCCHC8, ZDHHC24, ZDHHC4, ZDHHC6, ZEB1, ZER1, ZFAND5, ZFHX3, ZFP2, ZFP36, ZFP36L1, ZFP36L2, ZFYVE21,
ZFYVE26, ZKSCAN5, ZKSCAN7, ZMYM3, ZMYM4, ZNF174, ZNF185, ZNF202, ZNF266, ZNF292, ZNF35, ZNF354A, ZNF394, ZNF395, ZNF444, ZNF451, ZNF467, ZNF486, ZNF506, ZNF518A, ZNF532, ZNF561, ZNF562, ZNF606, ZNF652,
ZNF667, ZNF679, ZNF688, ZNF7, ZNF722, ZNF735, ZNF852, ZNF880, ZPR1, ZWINT, ZZZ3

Gene list: PMC9886283-Table1.XLSX-target Module Dn symbol-Unnamed 9
Study: PMC9886283
